ALPG (Homo sapiens): relations recorded in curated interaction databases

ALPG interacts with AGPAT1 (BioGRID) [PMID 33961781]; AHCY (IntAct) [PMID 28877994]; AHNAK (IntAct/BioGRID) [PMID 28514442]; ALPI (IntAct/BioGRID) [PMID 28514442, 33961781]; ALPP (IntAct/BioGRID/HPRD) [PMID 12372831, 28514442, 33961781]; ANLN (BioGRID) [PMID 31586073]; ART5 (BioGRID) [PMID 33961781]; AURKB (BioGRID) [PMID 31586073]; B3GLCT (IntAct/BioGRID) [PMID 28514442, 33961781]; CHRNA5 (BioGRID) [PMID 33961781]; CHST12 (BioGRID) [PMID 33961781]; CSPG4 (BioGRID) [PMID 33961781]; CTTN (IntAct) [PMID 28877994]; ECT2 (BioGRID) [PMID 31586073]; ERH (IntAct/BioGRID) [PMID 20360068]; FOXRED2 (BioGRID) [PMID 33961781]; GALNS (IntAct/BioGRID) [PMID 28514442, 33961781]; GUSB (BioGRID) [PMID 33961781]; KIF14 (BioGRID) [PMID 31586073]; KIF20A (BioGRID) [PMID 31586073]; KIF23 (BioGRID) [PMID 31586073]; MEGF8 (BioGRID) [PMID 33961781]; MGRN1 (BioGRID) [PMID 33961781]; NAGLU (BioGRID) [PMID 33961781]; NAPA (IntAct) [PMID 28877994].
ALPG interacts with NAPG (IntAct) [PMID 28877994]; NMU (BioGRID) [PMID 33961781]; PCOLCE2 (IntAct/BioGRID) [PMID 28514442]; PHGDH (IntAct) [PMID 28877994]; PIAS1 (BioGRID) [PMID 34537242]; PLEKHA7 (IntAct) [PMID 28877994]; POTEF (BioGRID) [PMID 33961781]; RPN1 (IntAct) [PMID 28877994]; RPRD1B (IntAct) [PMID 28877994]; RPSA (IntAct) [PMID 28877994]; RRBP1 (IntAct) [PMID 28877994]; RSPRY1 (IntAct) [PMID 28877994]; SAFB (IntAct) [PMID 28877994]; SDC4 (IntAct) [PMID 28877994]; SEC13 (IntAct) [PMID 28877994]; SEC23A (IntAct) [PMID 28877994]; SEC23B (IntAct) [PMID 28877994]; SEC24C (IntAct) [PMID 28877994]; SEH1L (IntAct) [PMID 28877994]; SEMA7A (IntAct) [PMID 28877994]; SEPHS1 (IntAct) [PMID 28877994]; SEPTIN2 (IntAct) [PMID 28877994]; SEPTIN7 (IntAct) [PMID 28877994]; SERPINH1 (IntAct) [PMID 28877994]; SET (IntAct) [PMID 28877994].
ALPG interacts with SETD1A (IntAct) [PMID 28877994]; SF1 (IntAct) [PMID 28877994]; SFPQ (IntAct) [PMID 28877994]; SFXN3 (BioGRID) [PMID 33961781]; SGF29 (IntAct) [PMID 28877994]; SGTA (IntAct) [PMID 28877994]; SH3GL1 (IntAct) [PMID 28877994]; SH3KBP1 (IntAct) [PMID 28877994]; SHKBP1 (IntAct) [PMID 28877994]; SIPA1L3 (IntAct) [PMID 28877994]; SLBP (IntAct) [PMID 28877994]; SMN1 (IntAct) [PMID 28877994]; SMN2 (IntAct) [PMID 28877994]; SMTN (IntAct) [PMID 28877994]; SNRNP70 (IntAct) [PMID 28877994]; SNW1 (IntAct) [PMID 28877994]; SNX9 (IntAct) [PMID 28877994]; SORBS1 (IntAct) [PMID 28877994]; SORBS2 (IntAct) [PMID 28877994]; SPINT1 (IntAct) [PMID 28877994]; SPTAN1 (IntAct) [PMID 28877994]; SPTBN1 (IntAct) [PMID 28877994]; SQSTM1 (IntAct) [PMID 28877994]; SRC (IntAct) [PMID 28877994]; SRRM2 (IntAct) [PMID 28877994].
ALPG interacts with SRRT (IntAct) [PMID 28877994]; SSR1 (IntAct) [PMID 28877994]; STOML2 (IntAct) [PMID 28877994]; STON2 (IntAct) [PMID 28877994]; TEX101 (IntAct) [PMID 30097533]; TMEM132A (BioGRID) [PMID 33961781]; USP16 (IntAct/BioGRID) [PMID 28514442, 33961781]; ZDHHC5 (IntAct) [PMID 31402609]; ZFYVE21 (BioGRID) [PMID 20890123].